# chromosome deletion; myelodysplastic syndromes

Organism: Homo sapiens
Source: Harmonizome dataset GAD Gene-Disease Associations
Set type: disease
Association: gene-disease associations curated from genetic association studies
Measurement: genetic association by data aggregation from genome-wide association and other genetic association studies

disease cluster belonging to disease group cancer (Genetic Association Database)

Genes (20):
- SNORD63 (small nucleolar RNA, C/D box 63)
- LOC391834
- LOC389332
- TRPC7 (transient receptor potential cation channel subfamily C member 7)
- UBE2D2 (ubiquitin conjugating enzyme E2 D2)
- STING1 (stimulator of interferon response cGAMP interactor 1)
- SNHG4 (small nucleolar RNA host gene 4)
- HINT1 (histidine triad nucleotide binding protein 1)
- MATR3 (matrin 3)
- RPL10AP10 (ribosomal protein L10a pseudogene 10)
- LOC642262
- SNORA74A (small nucleolar RNA, H/ACA box 74A)
- ECSCR (endothelial cell surface expressed chemotaxis and apoptosis regulator)
- LOC100128966 (uncharacterized LOC100128966)
- PAIP2 (poly(A) binding protein interacting protein 2)
- MIR874 (microRNA 874)
- LRRTM2 (leucine rich repeat transmembrane neuronal 2)
- LOC100131361
- DNAJC18 (DnaJ heat shock protein family (Hsp40) member C18)
- LOC100130172
